SRT-1720
Homo sapiens, Probes & Drugs

Targets (7):
- CHRM2 (cholinergic receptor muscarinic 2): biochemical pActivity 5.2
- SIRT1 (sirtuin 1): activator; biochemical pActivity 6.8
- SIRT2 (sirtuin 2): biochemical pActivity 5.62
- CHRM1 (cholinergic receptor muscarinic 1): biochemical pActivity 5.1
- ADRA2A (adrenoceptor alpha 2A): biochemical pActivity 5.55
- SLC6A2 (solute carrier family 6 member 2): biochemical pActivity 5.61
- SIRT3 (sirtuin 3): biochemical pActivity 6.07
